Organism: Gallus gallus
Source: Gene Ontology annotations
Aspect: biological process
Evidence codes: IBA biological aspect of ancestor; IEA electronic annotation

Genes annotated directly (1):
- KLKB1 (kallikrein B1): involved in, IBA; IEA

GO term: positive regulation of fibrinolysis
Any process that activates, maintains or increases the frequency, rate or extent of fibrinolysis, an ongoing process that solubilizes fibrin, resulting in the removal of small blood clots.
Identifier: GO:0051919
Synonyms: up regulation of fibrinolysis; up-regulation of fibrinolysis; upregulation of fibrinolysis
Parent terms: is a negative regulation of blood coagulation; is a positive regulation of biological process; is a regulation of fibrinolysis
Regulates: positively regulates fibrinolysis
